Hypertensive retinopathy
Homo sapiens, Human Phenotype Ontology gene annotations

Condition of the retina, secondary to severe systemic arterial hypertension which can be acute or longstanding. Features include one or several of the following: retinal vascular tortuosity, arteriovenous crossing signs, retinal cotton wool spot and intraretinal hemorrhages. It can be associated with optic disc swelling.

Identifier: HP:0001095
Parent terms: is a Abnormal retinal vascular morphology

Genes with this phenotype in their diseases (23):
- CCND1 (cyclin D1): Von Hippel-Lindau disease (ORPHA:892, occasional)
- COL4A3 (collagen type IV alpha 3 chain): Autosomal recessive Alport syndrome (ORPHA:88919, occasional)
- COL4A4 (collagen type IV alpha 4 chain): Autosomal recessive Alport syndrome (ORPHA:88919, occasional)
- COL4A5 (collagen type IV alpha 5 chain): X-linked Alport syndrome (ORPHA:88917, occasional)
- DLST (dihydrolipoamide S-succinyltransferase): Hereditary pheochromocytoma-paraganglioma (ORPHA:29072, frequent)
- DNMT3A (DNA methyltransferase 3 alpha): Sporadic pheochromocytoma/secreting paraganglioma (ORPHA:276621, frequent)
- EPAS1 (endothelial PAS domain protein 1): Sporadic pheochromocytoma/secreting paraganglioma (ORPHA:276621, frequent)
- FH (fumarate hydratase): Hereditary pheochromocytoma-paraganglioma (ORPHA:29072, frequent)
- HSD11B2 (hydroxysteroid 11-beta dehydrogenase 2): Apparent mineralocorticoid excess (ORPHA:320, occasional); apparent mineralocorticoid excess (OMIM:218030)
- KIF1B (kinesin family member 1B): pheochromocytoma (OMIM:171300); Hereditary pheochromocytoma-paraganglioma (ORPHA:29072, frequent)
- LAMB1 (laminin subunit beta 1): adult-onset leukoencephalopathy without lacunae (OMIM:621424, 1/1)
- MAX (MYC associated transcriptional regulator X): pheochromocytoma (OMIM:171300); Hereditary pheochromocytoma-paraganglioma (ORPHA:29072, frequent)
- MDH2 (malate dehydrogenase 2): Hereditary pheochromocytoma-paraganglioma (ORPHA:29072, frequent)
- NF1 (neurofibromin 1): Hereditary pheochromocytoma-paraganglioma (ORPHA:29072, frequent)
- RET (ret proto-oncogene): pheochromocytoma (OMIM:171300); Hereditary pheochromocytoma-paraganglioma (ORPHA:29072, frequent); Sporadic pheochromocytoma/secreting paraganglioma (ORPHA:276621, frequent)
- SDHA (succinate dehydrogenase complex flavoprotein subunit A): Hereditary pheochromocytoma-paraganglioma (ORPHA:29072, frequent)
- SDHAF2 (succinate dehydrogenase complex assembly factor 2): Hereditary pheochromocytoma-paraganglioma (ORPHA:29072, frequent)
- SDHB (succinate dehydrogenase complex iron sulfur subunit B): Hereditary pheochromocytoma-paraganglioma (ORPHA:29072, frequent); Sporadic pheochromocytoma/secreting paraganglioma (ORPHA:276621, frequent)
- SDHC (succinate dehydrogenase complex subunit C): Hereditary pheochromocytoma-paraganglioma (ORPHA:29072, frequent)
- SDHD (succinate dehydrogenase complex subunit D): Hereditary pheochromocytoma-paraganglioma (ORPHA:29072, frequent); Sporadic pheochromocytoma/secreting paraganglioma (ORPHA:276621, frequent)
- SLC25A11 (solute carrier family 25 member 11): Hereditary pheochromocytoma-paraganglioma (ORPHA:29072, frequent)
- TMEM127 (transmembrane protein 127): pheochromocytoma (OMIM:171300); Hereditary pheochromocytoma-paraganglioma (ORPHA:29072, frequent)
- VHL (von Hippel-Lindau tumor suppressor): Von Hippel-Lindau disease (ORPHA:892, occasional); pheochromocytoma (OMIM:171300); Hereditary pheochromocytoma-paraganglioma (ORPHA:29072, frequent); 1 more
